SPIC (Spi-C transcription factor)
Homo sapiens, ChEA3 tissue library, brain

Content: genes co-expressed with the factor in samples of this tissue

Co-expressed genes (300):
OR4A1P, RP11-646J21.7, CUZD1, FCGR3B, CHCHD2P8, RPS3AP40, PFN1P12, TRBV5-6, IGLJ2, DASS-23B5.2, IGHV5-78, TRBV10-1, IGKV1-13, IGKV5-2, TRAV1-1, TRBJ1-3, TRAV25, TRAV4, IGKV1D-16, TRAJ40, RP11-404F10.6, TRBV3-1, FAM30C, RP11-578C11.2, RP11-746M1.8,
IGHV4-28, KB-1073A2.1, TRAJ55, MED13P1, CH17-212P11.4, TRAJ8, KRTAP9-1, TRAJ52, IGHV3OR16-13, TUBB4BP4, RP11-140I16.2, IGLJ3, IGHV3-49, SETD6P1, IGKJ5, IGKV3D-15, SIGLEC20P, LL22NC03-30E12.10, IGLC6, TMSB4XP3, IGHJ3, TRGV10, TRBV6-2, CARD17P, OR10G2,
AC008694.3, RP11-265G8.3, ATP6V0CP2, IGKJ4, RP11-110F24.1, RP4-552O12.1, DNAAF11P1, IGLV8-61, CCND3P2, RP11-736G13.2, RP11-719C20.1, OR6K4P, MTND4P18, OR4A13P, RP11-133L14.2, OR5T1, MRPS17P3, RPS29P25, OR5J2, RP11-20E23.1, TRAV15, OR1M4P, CTD-2526L21.3, NR1H5P, CTD-2545G14.2,
GU182352.4, OR8I1P, RP5-1125M8.3, RP11-375D13.1, RP11-363E6.1, CTD-2272G21.1, RP11-360A9.3, OR5W2, RP11-569H17.1, RP11-289E15.1, IGKV2D-19, CYP2C59P, DEFB117, RP11-79J24.1, RP11-419N10.6, OR6C72P, PGBD4P5, RP1-90J4.2, TUBBP11, RP11-361A23.1, MRPS6P4, NPAP1P7, RP11-646E18.3, CYCTP, OR4Q2,
VN1R64P, RP5-964H19.4, RP11-168J5.2, OR10AK1P, OR4A4P, CDCA4P3, RP11-393B14.2, SNRPGP20, RP11-97N10.1, RP4-663N10.3, AL591704.9, OR5J7P, RAB11AP2, AC011233.2, OR7G15P, OR8V1P, RP11-405P11.1, RP11-472F21.1, IGHV3-29, RP11-536C10.15, OR8K5, IGHVIII-25-1, RP11-557C9.3, RP11-716D19.1, OR6N2,
OR4F5, RP11-73B8.3, CYCSP53, MTND4LP31, AC090955.5, AC009480.4, YPEL5P1, AC005794.1, AC114755.2, AC009161.1, IGHVIII-76-1, RP11-111E14.2, KRTAP19-9P, LCE2D, B4GALNT2P1, PHKBP2, RP11-790I12.3, RP11-100N3.2, OR5BN2P, CTC-360J11.6, HPRT1P3, AC138472.4, IGLV3-32, IGHV3-50, AC106901.1,
RP11-323K10.1, RP11-686N4.1, OR6C65, RP11-1O2.2, BRK1P2, IGHVIII-5-1, BTBD7P2, RP11-136B18.1, OR8I4P, RP11-790I12.4, RP11-275O4.4, OR5G4P, RP5-1004I9.2, MTND6P20, IGHV7-27, OR5BM1P, RPL37P21, RP11-468N14.8, RP11-536C10.2, RP11-153F5.2, BNIP3P2, RP11-752P2.1, CLPTM1LP1, COX6B1P7, RP11-479G22.7,
AC007064.29, CTD-3051L14.14, OR4X7P, RP11-468N14.4, IGHVIII-67-2, FTH1P6, IGHV3OR16-16, OR4A21P, MTCO2P3, RP11-696N14.3, IGKV7-3, DEFB127, SPRR2C, IGHVII-67-1, AB019438.66, CLUHP11, AC007274.5, CH17-60O17.4, AC005626.3, KRTAP12-3, RP1-81D8.6, RP11-443C10.3, RP11-183E24.1, IGKV1OR2-11, IGKV1OR2-9,
RP11-160K17.1, RP6-166C19.22, IGHVII-1-1, CTD-3073N11.7, AC015818.6, AZU1P1, CSN1S2AP, RP11-468N14.1, SEPTIN14P1, IGKV3-31, RP4-775C13.3, MRPS31P1, RP11-22K10.1, DEFB128, IGHVIII-11-1, CH17-212P11.6, RP11-388E23.4, PPBPP1, RP11-467N20.11, RP11-429G17.2, RP11-338N12.1, RP11-326A19.2, IGKV2-4, IGHVII-49-1, IGHV3OR16-6,
IGLVV-66, RP11-822E23.5, AC092601.1, RP11-776A13.2, RP11-474O21.2, RP11-529O20.2, RP11-448N3.1, RP5-901A4.5, CH17-184J24.3, CH17-184J24.4, CH17-220P3.1, CH17-220P3.2, CH17-220P3.3, RP11-75A5.1, RP11-421N10.1, RP11-5P18.11, OR5T3, RP11-693I21.1, RP11-492L8.1, RP1-300I2.3, RP11-413N13.1, CTC-360J11.5, AC137675.1, RP11-414H17.2, CTD-2005D20.1,
RP11-340I6.11, RP11-993B23.1, RP11-468N14.3, IGKV2D-36, RP11-408E5.8, XXBAC-BPG299F13.15, RP5-1021I20.7, RP11-417P24.1, LL22NC03-84E4.13, IGHJ2P, GU182360.3, ELOCP12, ELOCP6, GU182353.5, GU182355.5, TSPY18P, TSPY19P, AC005042.1, AC006499.9, AC008622.1, AC010518.2, AC011380.1, AC012363.1, AC016734.1, AC022210.1,
AC026449.1, AC055866.1, AC063956.1, AC063956.2, AC069499.1, AC073130.2, AC098784.1, AC104581.1, AC105009.1, AL135842.1, AL138751.1, AL158839.1, AL162426.1, AL356135.1, AP001888.1, CH17-184J24.5, CR759815.1, CR847794.1, CT476828.15, CT476828.7, CT476828.8, GU182339.12, GU182339.6, GU182343.5, GU182347.12
